Organism: Mus musculus
Source: miEAA, NPInter precursor

microRNAs (2):
mmu-mir-27b mmu-mir-27a

microRNA set: NONMMUG014520
